Thyroid cancer childhood
Homo sapiens, Enrichr library Rare Diseases GeneRIF Gene Lists

Set type: genes associated with a disease
Resource: https://www.ncbi.nlm.nih.gov/gene/about-generif

Genes (25):
ATM, AXL, BRAF, DICER1, FH, FOXE1, GAS6, GSTM1, GSTT1, IGF1, IGF1R, KITLG, KTN1, MYCN, PAX8, PPARG, PTEN, RASSF1, RET, SLC26A4, SLC5A5, TG, THRA, TP53, XRCC1
